# protein localization to tricellular tight junction

Organism: Rattus norvegicus
Source: Gene Ontology annotations
Aspect: biological process
Evidence codes: IEA electronic annotation; ISO sequence orthology

A process in which a protein is transported to, or maintained in, a location within a tricellular tight junction.

Genes annotated directly (4):
- Ildr1 (immunoglobulin-like domain containing receptor 1): involved in, IEA; ISO
- Lsr (lipolysis stimulated lipoprotein receptor): involved in, IEA; ISO
- Mapk8 (mitogen-activated protein kinase 8): acts upstream of or within, ISO
- Mapk9 (mitogen-activated protein kinase 9): acts upstream of or within, ISO

Identifier: GO:0061833
Parent terms: is a protein localization to cell-cell junction
